# regulation of proteasomal protein catabolic process (GO:0061136)

Organism: Homo sapiens
Source: miEAA, GO Annotations indirect mature

microRNAs (310):
hsa-let-7a-5p, hsa-let-7b-5p, hsa-let-7e-5p, hsa-miR-1-3p, hsa-miR-1-5p, hsa-miR-100-5p, hsa-miR-1206, hsa-miR-1207-5p, hsa-miR-1226-3p, hsa-miR-1227-5p, hsa-miR-1234-3p, hsa-miR-124-3p, hsa-miR-1249-5p, hsa-miR-1262, hsa-miR-127-5p, hsa-miR-1273h-5p, hsa-miR-1276, hsa-miR-128-3p, hsa-miR-1285-3p, hsa-miR-1287-5p, hsa-miR-1304-3p, hsa-miR-130a-3p, hsa-miR-130b-3p, hsa-miR-1322, hsa-miR-139-5p,
hsa-miR-140-3p, hsa-miR-148b-5p, hsa-miR-155-5p, hsa-miR-1587, hsa-miR-16-5p, hsa-miR-181a-5p, hsa-miR-181b-5p, hsa-miR-181c-5p, hsa-miR-181d-5p, hsa-miR-185-5p, hsa-miR-186-3p, hsa-miR-186-5p, hsa-miR-18a-3p, hsa-miR-1908-5p, hsa-miR-1909-3p, hsa-miR-1911-3p, hsa-miR-1914-5p, hsa-miR-192-3p, hsa-miR-192-5p, hsa-miR-193b-5p, hsa-miR-196b-5p, hsa-miR-197-3p, hsa-miR-199a-3p, hsa-miR-199a-5p, hsa-miR-200b-3p,
hsa-miR-200c-3p, hsa-miR-204-5p, hsa-miR-2054, hsa-miR-20a-5p, hsa-miR-2117, hsa-miR-215-5p, hsa-miR-216a-3p, hsa-miR-22-3p, hsa-miR-2277-3p, hsa-miR-23b-3p, hsa-miR-24-3p, hsa-miR-2467-3p, hsa-miR-25-3p, hsa-miR-2681-5p, hsa-miR-26b-3p, hsa-miR-26b-5p, hsa-miR-27a-3p, hsa-miR-27b-3p, hsa-miR-301a-3p, hsa-miR-301b-3p, hsa-miR-30b-3p, hsa-miR-30c-1-3p, hsa-miR-30c-2-3p, hsa-miR-3117-5p, hsa-miR-3147,
hsa-miR-3149, hsa-miR-3170, hsa-miR-3175, hsa-miR-3185, hsa-miR-3187-5p, hsa-miR-3192-5p, hsa-miR-32-3p, hsa-miR-32-5p, hsa-miR-320a-3p, hsa-miR-324-5p, hsa-miR-331-3p, hsa-miR-33a-3p, hsa-miR-34c-3p, hsa-miR-3613-3p, hsa-miR-362-5p, hsa-miR-3620-3p, hsa-miR-3620-5p, hsa-miR-363-3p, hsa-miR-365a-3p, hsa-miR-365b-3p, hsa-miR-3662, hsa-miR-3665, hsa-miR-3666, hsa-miR-3667-3p, hsa-miR-367-3p,
hsa-miR-3671, hsa-miR-3678-3p, hsa-miR-3681-3p, hsa-miR-3689a-3p, hsa-miR-3689b-3p, hsa-miR-3689c, hsa-miR-3689d, hsa-miR-3714, hsa-miR-377-3p, hsa-miR-382-5p, hsa-miR-3914, hsa-miR-411-5p, hsa-miR-412-3p, hsa-miR-421, hsa-miR-424-5p, hsa-miR-425-3p, hsa-miR-4259, hsa-miR-4260, hsa-miR-4263, hsa-miR-4270, hsa-miR-4273, hsa-miR-4278, hsa-miR-429, hsa-miR-4292, hsa-miR-4295,
hsa-miR-4297, hsa-miR-4300, hsa-miR-4306, hsa-miR-4311, hsa-miR-4324, hsa-miR-4437, hsa-miR-4441, hsa-miR-4446-5p, hsa-miR-4462, hsa-miR-4467, hsa-miR-4510, hsa-miR-451a, hsa-miR-451b, hsa-miR-4537, hsa-miR-454-3p, hsa-miR-454-5p, hsa-miR-4644, hsa-miR-4670-3p, hsa-miR-4671-3p, hsa-miR-4674, hsa-miR-4684-5p, hsa-miR-4688, hsa-miR-4691-5p, hsa-miR-4695-3p, hsa-miR-4701-3p,
hsa-miR-4704-3p, hsa-miR-4716-3p, hsa-miR-4723-5p, hsa-miR-4724-5p, hsa-miR-4727-5p, hsa-miR-4733-3p, hsa-miR-4735-5p, hsa-miR-4738-3p, hsa-miR-4755-3p, hsa-miR-4755-5p, hsa-miR-4763-3p, hsa-miR-4772-3p, hsa-miR-4776-3p, hsa-miR-4779, hsa-miR-4782-3p, hsa-miR-4787-5p, hsa-miR-4799-5p, hsa-miR-484, hsa-miR-485-3p, hsa-miR-486-3p, hsa-miR-495-5p, hsa-miR-5001-3p, hsa-miR-5006-3p, hsa-miR-503-3p, hsa-miR-504-5p,
hsa-miR-505-5p, hsa-miR-515-5p, hsa-miR-5187-3p, hsa-miR-5189-3p, hsa-miR-5189-5p, hsa-miR-5192, hsa-miR-519e-5p, hsa-miR-539-3p, hsa-miR-539-5p, hsa-miR-548a-5p, hsa-miR-548ab, hsa-miR-548ad-5p, hsa-miR-548ae-5p, hsa-miR-548ak, hsa-miR-548am-5p, hsa-miR-548an, hsa-miR-548ap-5p, hsa-miR-548aq-5p, hsa-miR-548ar-5p, hsa-miR-548as-5p, hsa-miR-548at-5p, hsa-miR-548au-3p, hsa-miR-548au-5p, hsa-miR-548ay-5p, hsa-miR-548b-5p,
hsa-miR-548bb-5p, hsa-miR-548c-3p, hsa-miR-548c-5p, hsa-miR-548d-5p, hsa-miR-548h-5p, hsa-miR-548i, hsa-miR-548j-5p, hsa-miR-548o-5p, hsa-miR-548w, hsa-miR-548y, hsa-miR-5581-3p, hsa-miR-5581-5p, hsa-miR-5584-5p, hsa-miR-559, hsa-miR-5591-5p, hsa-miR-561-3p, hsa-miR-5690, hsa-miR-5692a, hsa-miR-5698, hsa-miR-570-3p, hsa-miR-576-5p, hsa-miR-583, hsa-miR-607, hsa-miR-6085, hsa-miR-6090,
hsa-miR-612, hsa-miR-6127, hsa-miR-6129, hsa-miR-6130, hsa-miR-6132, hsa-miR-6133, hsa-miR-615-3p, hsa-miR-634, hsa-miR-635, hsa-miR-6512-5p, hsa-miR-653-3p, hsa-miR-657, hsa-miR-6721-5p, hsa-miR-6722-3p, hsa-miR-6726-5p, hsa-miR-6730-3p, hsa-miR-6731-5p, hsa-miR-6734-5p, hsa-miR-6736-3p, hsa-miR-6736-5p, hsa-miR-6738-3p, hsa-miR-6741-5p, hsa-miR-6742-3p, hsa-miR-6743-5p, hsa-miR-6749-3p,
hsa-miR-6750-3p, hsa-miR-6750-5p, hsa-miR-6754-5p, hsa-miR-6758-5p, hsa-miR-6760-5p, hsa-miR-6768-5p, hsa-miR-6770-3p, hsa-miR-6774-5p, hsa-miR-6777-3p, hsa-miR-6779-5p, hsa-miR-6780a-5p, hsa-miR-6784-3p, hsa-miR-6787-3p, hsa-miR-6788-5p, hsa-miR-6789-5p, hsa-miR-6791-5p, hsa-miR-6792-3p, hsa-miR-6794-5p, hsa-miR-6797-5p, hsa-miR-6813-5p, hsa-miR-6820-5p, hsa-miR-6822-5p, hsa-miR-6824-5p, hsa-miR-6827-5p, hsa-miR-6832-5p,
hsa-miR-6836-5p, hsa-miR-6855-5p, hsa-miR-6856-5p, hsa-miR-6860, hsa-miR-6861-5p, hsa-miR-6862-3p, hsa-miR-6865-3p, hsa-miR-6870-5p, hsa-miR-6872-3p, hsa-miR-6878-5p, hsa-miR-6883-3p, hsa-miR-6884-3p, hsa-miR-6890-3p, hsa-miR-6890-5p, hsa-miR-7-5p, hsa-miR-7107-5p, hsa-miR-7111-5p, hsa-miR-7156-5p, hsa-miR-744-5p, hsa-miR-760, hsa-miR-8060, hsa-miR-8065, hsa-miR-8068, hsa-miR-8084, hsa-miR-8085,
hsa-miR-8485, hsa-miR-887-5p, hsa-miR-888-3p, hsa-miR-891b, hsa-miR-920, hsa-miR-92a-1-5p, hsa-miR-92a-3p, hsa-miR-92b-3p, hsa-miR-9500, hsa-miR-99a-5p
